cellular response to xenobiotic stimulus
Homo sapiens, Gene Ontology annotations

Any process that results in a change in state or activity of a cell (in terms of movement, secretion, enzyme production, gene expression, etc.) as a result of a stimulus from a xenobiotic, a compound foreign to the organism exposed to it. It may be synthesized by another organism (like ampicilin) or it can be a synthetic chemical.

Identifier: GO:0071466
Parent terms: is a response to xenobiotic stimulus; is a cellular response to chemical stimulus
Child terms with annotated genes: xenobiotic metabolic process (136)
Aspect: biological process
Evidence codes: IDA direct assay; IEA electronic annotation; IEP expression pattern; ISS sequence or structural similarity; TAS traceable author statement

Genes annotated directly (25):
- KCNQ1 (potassium voltage-gated channel subfamily Q member 1): involved in, IDA PMID:9108097
- PPM1E (protein phosphatase, Mg2+/Mn2+ dependent 1E): involved in, IDA (has input metformin) PMID:20801214
- IL1B (interleukin 1 beta): acts upstream of or within, IDA PMID:19158679
- KCNE2 (potassium voltage-gated channel subfamily E regulatory subunit 2): involved in, IDA PMID:10219239
- NKX3-1 (NK3 homeobox 1): involved in, IEP (has input bortezomib) PMID:18757402
- VAV2 (vav guanine nucleotide exchange factor 2): involved in, TAS
- KCNH2 (potassium voltage-gated channel subfamily H member 2): involved in, IDA PMID:7604285
- PDE2A (phosphodiesterase 2A): involved in, IEP (has input phorbol 13-acetate 12-myristate) PMID:14687666
- RBM22 (RNA binding motif protein 22): involved in, IDA PMID:21122810
- VAV1 (vav guanine nucleotide exchange factor 1): involved in, TAS
- AIM2 (absent in melanoma 2): acts upstream of or within, IDA PMID:19158679
- GAS6 (growth arrest specific 6): involved in, IDA (has input warfarin) PMID:16359517; IEA
- GPLD1 (glycosylphosphatidylinositol specific phospholipase D1): involved in, IDA (has input simvastatin; has input atorvastatin) PMID:17761367
- PDE4B (phosphodiesterase 4B): involved in, ISS
- MEF2C (myocyte enhancer factor 2C): involved in, ISS
- TFRC (transferrin receptor): acts upstream of or within, IDA PMID:16254249
- MYC (MYC proto-oncogene, bHLH transcription factor): involved in, IDA (has input doxorubicin) PMID:17873522
- CRHBP (corticotropin releasing hormone binding protein): involved in, ISS; IEA
- ADIPOQ (adiponectin, C1Q and collagen domain containing): involved in, ISS; IEA
- PPM1F (protein phosphatase, Mg2+/Mn2+ dependent 1F): involved in, IDA (has input metformin) PMID:20801214
- ACER2 (alkaline ceramidase 2): involved in, IEP (has input 4-hydroxyphenyl retinamide) PMID:20628055
- FBP1 (fructose-bisphosphatase 1): involved in, IDA PMID:16442285; IDA PMID:18650089
- TP53 (tumor protein p53): involved in, IEP PMID:20810912
- CERS1 (ceramide synthase 1): involved in, IDA PMID:19800881
- HTR1B (5-hydroxytryptamine receptor 1B): involved in, IDA PMID:1315531

Genes annotated directly: involved in, IEA (15):
SOX10, PRKAA1, EDN1, ANKRD1, SLC10A1, ITGB3, WNK4, PPP1R9B, REN, ASIC2, ABCA1, CD69, CAD, EFTUD2, KCNC1

Further genes annotated to more specific terms (135):
ACSL1 GSTO1 AS3MT SULT1B1 GSTM3 UGT2B10 GSTM2 SLCO2B1 CYP1A2 SLC22A1 UGT2A1 RORC SULT1A2 CMBL CES3 NAT2 ARNT TPMT UGT2B15 ACSM2B CYP4F2 CYP2R1 SLC29A1 CYP2E1 ARNT2
CYP2A7 CYP2F1 ABCC1 VKORC1 FMO5 AKR1C1 ACAA1 CYP2C19 SLC29A3 CYP2C18 ALDH2 GSTA1 GSTO2 SMOX ABCB11 GSTA3 GSTM4 CYB5B ABCC5 UGT1A4 CYP2A13 UGT1A9 CBR3 AHR CYP2B6
GSTA2 UGT2B11 AADAC UGT2B7 AOC2 SULT1A1 UGT1A8 SLCO1B3 ACSM1 CYP46A1 SULT1C4 ABCB1 CRYZ NR1I2 BCHE ABCC2 NAT1 CYP2J2 UGT1A3 AHRR CYP3A7 UGT1A7 CYP2C9 CYP26B1 SULT1C3
UGT2B17 CYP2C8 SLC22A7 UGT2A2 CYP2W1 ABCC4 SULT1A3 GUK1 EPHX1 GLYAT GSTP1 CYP1B1 SLC28A2 CES2 ABCC3 CYP2U1 CYP26A1 NUDT15 UGT1A10 SULT2A1 S100A12 MIR378A CYP2D7 FMO2 AOX1
RBBP9 CBR1 ALDH3A1 GSTA4 CYP2S1 HEMK2 UGT1A1 CYP4F12 PRKCE NOS1 BPHL ABHD10 ADA CYP3A5 CYP1A1 HNF4A GRIN1 CYP2D6 UGT2A3 CYP4B1 GSTM1 CYP2A6 UGT1A6 MIR27B UPP2
UGT2B4 SLCO1B1 SLCO1A2 FMO4 CYP3A4 SLC28A3 NQO1 GSTA5 RORA DPYD
